Transcription factor: ZNF141 (zinc finger protein 141)
Species: Homo sapiens
Database: ChEA3 tissue library, pancreas
Content: genes co-expressed with the factor in samples of this tissue

Co-expressed genes (300):
ZNF91, ZNF708, CHD9, UBN2, RALGAPA1, EGFEM1P, SLC9C1, ZNF782, USH2A, ZNF430, ZNF721, PRDM5, RP4-814D15.1, DICER1, RP11-10G15.4, QRSL1P3, RP11-226E21.4, MTCYBP14, AP000769.1, ZNF638, ZBTB37, TUT4, ZNF568, SPATA31G1, RC3H1,
MTND1P32, UHRF2P1, CYCSP38, RP11-420A21.1, SMG1P3, MTRNR2L8, WDR17, RP11-539G18.1, CEP95, CFAP54, RP11-573M3.3, AKAP6, AC136289.1, GPATCH2L, NYAP2, MTRNR2L10, LRRC36, LRRC74B, MTND4P16, C6orf163, PTPN4, SEPTIN7P1, LARP1P1, METTL15, RCOR3,
ST13P10, BMS1P17, ZNF33A, ZNF43, TRDMT1, ZNF737, ZNF766, ELF2, PDXDC2P, RGPD8, MLLT10, ZNF626, ZNF480, ZNF799, STPG2, CYCSP23, GPR137C, RPL7P25, MDM4, ZNF595, KMT2C, HTN3, THUMPD1, HSPD1P11, MTRNR2L12,
KCNJ6, SKINT1L, SF3A3P1, CTB-134H23.3, ZNF678, ZNF85, PIK3C2A, NPAP1, TTC23L, HNRNPA1P24, GRAMD4P7, RP11-203L2.3, RP11-484L7.2, MLYCD, CC2D2A, PHF3, CCNT2, SETD2, ZNF429, RFX6, ZNF674, MTND2P32, C9orf85, AVL9, ZNF493,
PHC3, RPL21P43, CNKSR3, YBX1P3, RNASE8, BNIP3P25, SAMD15, ATP5PBP1, CCDC172, ZNF675, OTULIN, ADGRE4P, POTEJ, FLVCR1, CACNB2, AL356289.1, RP11-30L15.4, EFCAB10, DST, SLC35F4, USF3, ANKRD17, BTBD10P2, ZNF225, BACH2,
PTTG1P1, PDE7B, RP11-1023L17.1, HDAC1P2, MACROD2, FCF1P5, CCSER1, BEND3P2, CTC-250P20.1, POM121L14P, ATAD2B, RALGAPA1P1, ADH5P3, INO80D, RP11-760D2.13, RP1-281H8.3, POU5F2, RP11-317B3.2, RSU1P2, SLC10A1, GJA1P1, UBE2CP1, RP11-484L7.1, SAMD7, TMEM232,
RP11-214J9.1, ZNF208, ZC3H8, CHRM5, BCLAF3, RICTOR, HADHAP1, RP11-225N10.3, ST13P16, FNIP1, RP1-319M7.2, FKBP4P6, AC013474.4, LRP2BP, THAP12P9, TLK1P1, VPS26AP1, CTB-88F18.2, ZNF728, ICE1, AC010412.1, AC022405.1, MSTN, RPL21P109, SLC2A3P4,
RP11-959F10.5, RP11-430C7.2, HIGD1AP14, RPL23AP50, ZFRP1, PIGPP3, SLC25A6P3, GLULP4, ZNF484, CTD-3018O17.6, PIGPP2, BMS1P1, RP3-472M2.2, RP11-47G4.1, GPATCH11P1, ZMYM2, RP11-953B20.2, RP5-837M10.1, SLC22A5, DUSP19, RP11-1082L8.1, ZNF735, LINS1, RP11-58H15.3, SPATA2P1,
MBD5, HELZ, RP11-791G16.4, RP11-57B24.2, RP3-399J4.1, MASP2, CTD-2119L1.1, BRD7P4, ENPP7P12, RP11-88E18.1, CTB-50E14.5, CTD-2015H6.2, VDAC2P1, RP1-102G20.4, RP11-665C16.1, DENND4A, NIFKP2, USP33, RP11-182N22.7, RP11-629O4.1, RP11-10F11.2, RP11-101E19.8, RP11-361A23.2, RP11-32B5.2, SLC25A15P2,
RP5-1053E7.3, RP11-162I7.2, RP11-341D18.6, SPHAR, ZNF736P6Y, RPL21P129, ACSM6, RP11-244H3.4, RP13-346H10.2, ELK2BP, RPL21P47, RP11-557J10.3, FAM8A3P, PLCB1, AC013429.4, CTD-2272G21.2, CTB-1I21.2, RPL23AP78, RP11-293D9.2, GABRA6, RP11-760D2.4, RP3-509I19.1, RP5-1021I20.4, ZNF586, GAPDHP76,
ZNF736P5Y, HYDIN2, POU4F2, RP11-58A17.2, CHCHD3P3, USP37, ZNF382, RP11-557F20.2, MAGOH2P, ATP1B1P1, FBXL20, AGO3, RP11-136C24.1, IL2, OR10AE1P, RP4-607J2.1, ZNF725P, RP11-56H16.1, METTL15P3, CLIC1P1, RP11-117N2.2, ZNF490, CTAGE14P, ZNF479, PHF2P2,
RPL23AP18, RP11-504P24.3, RP11-536C10.12, RP11-569A2.2, RP11-274J15.2, RAP1AP, RPL21P75, RP1-101G11.2, FAM220BP, LRTM3, TMED11P, RPS27AP2, ABI2, KLHL2P1, MAPK6P2, ST13P15, NPM1P27, CDC42P5, KIAA0586, CNOT7P2, SMARCE1P2, PRELID3BP10, ZNF417, REV3L, RP11-19G24.1
